ICD10:L10
Homo sapiens, DISEASES (Jensen lab), knowledge channel; confidence from 1 to 5

Genes annotated directly (1):
- ATP2C1 (ATPase secretory pathway Ca2+ transporting 1): confidence 5, MedlinePlus
